sphingolipid delta-4 desaturase activity
Mus musculus, Gene Ontology annotations

Catalysis of the reaction: an N-acylsphinganine + 2 Fe(II)-[cytochrome b5] + O2 + 2 H+ = an N-acylsphing-4-enine + 2 Fe(III)-[cytochrome b5] + 2 H2O.

Identifier: GO:0042284
Synonyms: delta-4 sphingolipid desaturase activity
Parent terms: is a oxidoreductase activity, acting on paired donors, with oxidation of a pair of donors resulting in the reduction of molecular oxygen to two molecules of water
Aspect: molecular function
Evidence codes: EXP inferred from experiment; IBA biological aspect of ancestor; IEA electronic annotation; IGI genetic interaction; IMP mutant phenotype; ISO sequence orthology

Genes annotated directly (3):
- Degs1 (delta 4-desaturase, sphingolipid 1): enables, EXP PMID:11937514; IMP PMID:22984457; IEA; IBA; 1 more
- Degs2 (delta 4-desaturase, sphingolipid 2): enables, IGI with SGD:S000002705 PMID:11937514; EXP PMID:14731113; EXP PMID:16571104; IEA; 2 more
- Degs1l (delta 4-desaturase, sphingolipid 1 like): enables, IEA; ISO
